Organism: Mus musculus (genes given as human orthologs)
Source: Harmonizome dataset MPO Gene-Phenotype Associations
Set type: phenotype
Association: gene-phenotype associations from phenotyping studies of knockout mice
Measurement: association by various assays depending on phenotype

Genes (1):
- GLI3 (GLI family zinc finger 3)

Set: abnormal pineal gland morphology
any structural anomaly of the unpaired epithalamic structure that is shaped like a tiny pine cone and located above the posterior commissure near the level of the habenular complex and the sylvian aqueduct; it is both a circumventricular organ and an endocrine organ that secretes melatonin, a serotonin-derived hormone involved in the regulation of circadian rhythms; the pineal parenchyma, consisting of pinealocytes, interstitial (glial-like) cells, phagocytes and capillaries, is arranged into large folliculi separated by septae of connective tissue and blood vessels (Mammalian Phenotype Ontology, MP_0000632)
Link: http://www.informatics.jax.org/searches/Phat.cgi?id=MP:0000632
